Relations of Homo sapiens GRPR in MSigDB transcription factor motif sets, through Pathway Commons

GRPR has its expression controlled by DBP; E4F1; GFI1; LHX3; POU6F1; PRRX2; REPIN1; ZHX2.